GO term: protein export from nucleus
Species: Homo sapiens
Database: Gene Ontology annotations
Description: The directed movement of a protein from the nucleus into the cytoplasm.
Identifier: GO:0006611
Synonyms: protein export from cell nucleus; protein export out of nucleus; protein transport from nucleus to cytoplasm; protein-nucleus export
Parent terms: is a intracellular protein transport; is a nuclear export
Aspect: biological process
Evidence codes: IBA biological aspect of ancestor; IC inferred by curator; IDA direct assay; IEA electronic annotation; IGI genetic interaction; IMP mutant phenotype; IPI physical interaction; ISS sequence or structural similarity

Genes annotated directly (21):
- ADAR (adenosine deaminase RNA specific): involved in, IDA PMID:19124606
- ANKLE1 (ankyrin repeat and LEM domain containing 1): involved in, IDA PMID:22399800; IMP PMID:22399800
- CALR (calreticulin): involved in, IDA PMID:11149926
- CHP1 (calcineurin like EF-hand protein 1): involved in, ISS
- DESI1 (desumoylating isopeptidase 1): involved in, IPI with XPO1 (has input UBQLN4) PMID:29666234; IBA
- EGR2 (early growth response 2): involved in, ISS; IEA
- NUP214 (nucleoporin 214): acts upstream of or within, IMP PMID:12191473
- NUP42 (nucleoporin 42): involved in, IGI with XPO1 PMID:22250199
- NUTF2 (nuclear transport factor 2): involved in, IDA PMID:16449645
- PKD1 (polycystin 1, transient receptor potential channel interacting): involved in, ISS; IEA
- RAN (RAN, member RAS oncogene family): involved in, IDA PMID:10944119; IDA PMID:16449645; IDA PMID:31075303; IBA
- SFN (stratifin): involved in, IEA
- SMURF1 (SMAD specific E3 ubiquitin protein ligase 1): involved in, IDA PMID:11278251
- STRADA (STE20 related adaptor alpha): involved in, IDA PMID:12805220; IDA (has input STK11) PMID:12805220; IBA
- STRADB (STE20 related adaptor beta): involved in, IDA PMID:14517248; IBA
- TGFB1 (transforming growth factor beta 1): involved in, IDA PMID:17438144
- XPO1 (exportin 1): acts upstream of or within, IMP PMID:22427340 | involved in, IMP (has input NMD3) PMID:12773398; IC (has input FBXO7) PMID:21378169; IDA PMID:22250199; IDA (has input DESI1) PMID:29666234; 2 more
- XPO4 (exportin 4): involved in, IDA PMID:10944119; IDA PMID:26787900; IBA
- XPO5 (exportin 5): involved in, IDA (has input ILF3) PMID:11777942; IDA (has input SNAI1) PMID:24209753; IEA
- XPO6 (exportin 6): involved in, IDA PMID:14592989; IEA; IBA
- XPO7 (exportin 7): involved in, IDA PMID:11024021; IBA

Genes annotated directly: involved in, IBA (7):
- CCHCR1 (coiled-coil alpha-helical rod protein 1)
- CSE1L (chromosome segregation 1 like)
- NUP160 (nucleoporin 160)
- NUP88 (nucleoporin 88)
- RANBP17 (RAN binding protein 17)
- RANBP3 (RAN binding protein 3)
- RANBP3L (RAN binding protein 3 like)

Shown not to apply (1):
- TPR (translocated promoter region, nuclear basket protein): involved in, IMP PMID:11952838
